# histone H4K5 acetyltransferase activity

Organism: Schizosaccharomyces pombe
Source: Gene Ontology annotations
Aspect: molecular function
Evidence codes: IDA direct assay

Catalysis of the reaction: acetyl-CoA + histone H4 L-lysine (position 5) = CoA + histone H4 N6-acetyl-L-lysine (position 5).

Genes annotated directly (1):
- hat1 (histone acetyltransferase Hat1): enables, IDA PMID:22771823

Identifier: GO:0043995
Synonyms: histone acetylase activity (H4-K5 specific); histone acetyltransferase activity (H4-K5 specific); histone lysine N-acetyltransferase activity (H4-K5 specific)
Parent terms: is a histone H4 acetyltransferase activity
